microRNA set: B cell proliferation involved in immune response (GO:0002322)
Species: Homo sapiens
Database: miEAA, GO Annotations indirect mature

microRNAs (79):
- hsa-miR-6849-3p
- hsa-miR-4672
- hsa-miR-5580-3p
- hsa-miR-887-5p
- hsa-miR-6513-5p
- hsa-miR-5702
- hsa-miR-103a-3p
- hsa-miR-1277-5p
- hsa-miR-6500-3p
- hsa-miR-582-5p
- hsa-miR-548s
- hsa-miR-92b-3p
- hsa-miR-4433a-3p
- hsa-miR-216b-3p
- hsa-miR-3926
- hsa-miR-4789-3p
- hsa-miR-3190-5p
- hsa-miR-149-3p
- hsa-miR-3941
- hsa-miR-4802-5p
- hsa-miR-101-3p
- hsa-miR-466
- hsa-miR-922
- hsa-miR-25-5p
- hsa-miR-25-3p
- hsa-miR-214-3p
- hsa-miR-92a-3p
- hsa-miR-655-5p
- hsa-miR-603
- hsa-miR-7112-5p
- hsa-miR-4643
- hsa-miR-4768-3p
- hsa-miR-195-5p
- hsa-miR-107
- hsa-miR-363-3p
- hsa-miR-6089
- hsa-miR-5192
- hsa-miR-30c-1-3p
- hsa-miR-6788-5p
- hsa-miR-185-5p
- hsa-miR-1288-5p
- hsa-miR-32-5p
- hsa-miR-3122
- hsa-miR-15a-5p
- hsa-miR-6883-5p
- hsa-miR-658
- hsa-miR-6785-5p
- hsa-miR-7703
- hsa-miR-4644
- hsa-miR-3622b-5p
- hsa-miR-3913-5p
- hsa-miR-190a-3p
- hsa-miR-8076
- hsa-miR-6799-5p
- hsa-miR-7977
- hsa-miR-329-3p
- hsa-miR-6838-5p
- hsa-miR-5011-5p
- hsa-miR-4728-5p
- hsa-miR-30c-2-3p
- hsa-miR-8485
- hsa-miR-4291
- hsa-miR-7106-5p
- hsa-miR-4325
- hsa-miR-6807-5p
- hsa-miR-6514-5p
- hsa-miR-3619-5p
- hsa-miR-424-5p
- hsa-miR-3614-5p
- hsa-miR-450a-1-3p
- hsa-miR-383-3p
- hsa-miR-362-3p
- hsa-miR-761
- hsa-miR-4306
- hsa-miR-15b-5p
- hsa-miR-16-5p
- hsa-miR-4789-5p
- hsa-miR-367-3p
- hsa-miR-497-5p
